Organism: Rattus norvegicus
Source: Rat Genome Database disease ontology annotations
Evidence codes: ISO sequence orthology

Genes annotated directly (17):
- Rab32 (RAB32, member RAS oncogene family): ISO from CTD PMID:22019778
- Cd8a (CD8 subunit alpha): exacerbates, ISO PMID:31784594
- RT1-Db1 (RT1 class II, locus Db1): ISO PMID:19698125 | susceptibility, ISO PMID:20003324
- Tlr2 (toll-like receptor 2): ISO from CTD; ISO from ClinVar; ISO PMID:18177245 | susceptibility, ISO from OMIM
- Il17f (interleukin 17F): ISO PMID:22847545; ISO PMID:24164796; ISO PMID:28875310
- Tnf (tumor necrosis factor): susceptibility, ISO PMID:20650301
- Il23r (interleukin 23 receptor): ISO from CTD PMID:22019778
- Batf3 (basic leucine zipper ATF-like transcription factor 3): ISO from CTD PMID:25642632
- Chit1 (chitinase 1): ISO PMID:26635870
- Ccdc88b (coiled-coil and HOOK domain protein 88B): ISO from CTD PMID:25642632
- Flg (filaggrin): ISO PMID:33047146
- Nod2 (nucleotide-binding oligomerization domain containing 2): ISO from ClinVar; ISO PMID:20350193
- Il17a (interleukin 17A): ISO PMID:28875310 | severity, ISO PMID:22641009
- Slc11a1 (solute carrier family 11 member 1): ISO PMID:10608779; ISO from CTD PMID:16597321 | susceptibility, ISO PMID:15755200
- Tlr1 (toll-like receptor 1): ISO from CTD; ISO from OMIM; ISO from ClinVar PMID:25741868 | susceptibility, ISO PMID:17548585
- Lta (lymphotoxin alpha): ISO from CTD PMID:17353895 | susceptibility, ISO from OMIM
- Tnfsf8 (TNF superfamily member 8): ISO from CTD PMID:25320285

Genes annotated directly: ISO from ClinVar (8):
Ccdc122, Lacc1, Lrrk2, Mrc1, Parl, Ripk2, Tlr6, Tnfsf15

Further genes annotated to more specific terms (9):
Ggt1, Il27, Cd163, Mbl2, RT1-Ba, Vdr, Tap2, Cfb, C3

Disease: leprosy
A primary bacterial infectious disease that results in infection located in superficial peripheral nerves, located in skin, located in mucous membranes of the upper respiratory tract, located in anterior chamber of the eyes, or located in testes, has material basis in Mycobacterium leprae, which is transmitted by aerosol spread from infected nasal secretions to exposed nasal and oral mucosa. The infection has symptom skin lesions, has symptom sensory loss, has symptom motor loss and has symptom eye damage.
Identifier: DOID:1024
Synonyms: Hansen's disease; Hansen disease; Leprosies; TLR1-RELATED CONDITION
Parent terms: is a primary bacterial infectious disease; is a testicular disease; is a eye disease; is a peripheral nervous system disease; is a Mycobacterium Infections; is a upper respiratory tract disease
Child terms with annotated genes: lepromatous leprosy (8); Paucibacillary Leprosy (4); Multibacillary Leprosy (4)
